microRNA set: Prkdc
Species: Mus musculus
Database: miEAA, miRTarBase mature

microRNAs (1):
mmu-miR-324-3p
